Organism: Homo sapiens
Source: Rat Genome Database disease ontology annotations
Evidence codes: EXP inferred from experiment; IAGP association of genotype and phenotype

Genes annotated directly (1):
- CD247 (CD247 molecule): EXP from CTD; IAGP from ClinVar; IAGP from OMIM; 4 more

Disease: immunodeficiency 25
A T cell deficiency characterized by decreased T cell counts, normal B cell counts, and eosinophilia that has material basis in homozygous or compound heterozygous mutation in the CD247 gene on chromosome 1q24.2.
Identifier: DOID:0111942
Synonyms: CD247-related disorder; IMD25; immunodeficiency due to defect in CD3-zeta
Parent terms: is a autosomal recessive disease; is a T cell deficiency
